Organism: Homo sapiens
Source: miEAA, GO Annotations indirect mature

microRNAs (1):
hsa-miR-92a-3p

microRNA set: deoxyribonucleoside 5'-monophosphate N-glycosidase activity (GO:0070694)
